Organism: Rattus norvegicus
Source: Alliance of Genome Resources disease annotations
Evidence codes: IEA electronic annotation

Associated genes (1):
- Wfdc17 (WAP four-disulfide core domain 17): implicated via orthology, IEA based on ANOS1 (Hsa)

Disease: hypogonadotropic hypogonadism 1 with or without anosmia
A hypogonadotropic hypogonadism that has material basis in mutation in the KAL1 gene on chromosome Xp22.3, sometimes in association with mutation in another gene.
Identifier: DOID:0090094
Synonyms: ANOS1-RELATED CONDITION; HH1; hypogonadotropic hypogonadism 1 with or without anosmia (Kallmann syndrome 1); KAL1; Kallmann syndrome 1; Kallmann syndrome type 1, X-linked
Parent terms: is a X-linked recessive disease; is a Kallmann syndrome
